# early endosome membrane

Organism: Candida albicans SC5314
Source: Gene Ontology annotations
Aspect: cellular component
Evidence codes: IBA biological aspect of ancestor

The lipid bilayer surrounding an early endosome.

Genes annotated directly (2):
- CAALFM_C108340CA (uncharacterized protein): is active in, IBA
- MON2 (Mon2p): is active in, IBA

Identifier: GO:0031901
Parent terms: is a endosome membrane; part of early endosome
